Disease: primary coenzyme Q10 deficiency 9
Species: Homo sapiens
Database: Rat Genome Database disease ontology annotations
Description: A coenzyme Q10 deficiency disease characterized by onset in the first decade of life of cerebellar ataxia associated with cerebellar atrophy that has material basis in mutation homozygous or compound heterozygous in the COQ5 gene on chromosome 12q24.31.
Identifier: DOID:0112138
Synonyms: COQ10D9
Parent terms: is a coenzyme Q10 deficiency disease; is a autosomal recessive disease
Evidence codes: IAGP association of genotype and phenotype

Genes annotated directly (1):
- COQ5 (coenzyme Q5, methyltransferase): IAGP from ClinVar; IAGP from OMIM; IAGP from ClinVar PMID:21937992; 2 more
